Organism: Macaca mulatta
Source: Gene Ontology annotations
Aspect: biological process
Evidence codes: IBA biological aspect of ancestor; IEA electronic annotation; ISS sequence or structural similarity

Genes annotated directly (6):
- IL10 (interleukin 10): involved in, IEA; ISS
- PTPN3 (protein tyrosine phosphatase non-receptor type 3): involved in, IEA
- TIMP1 (TIMP metallopeptidase inhibitor 1): involved in, IEA; IBA
- TIMP2 (TIMP metallopeptidase inhibitor 2): involved in, IBA
- TIMP3 (TIMP metallopeptidase inhibitor 3): involved in, IEA; IBA
- TIMP4 (TIMP metallopeptidase inhibitor 4): involved in, IBA

GO term: negative regulation of membrane protein ectodomain proteolysis
Any process that stops, prevents, or reduces the frequency, rate or extent of membrane protein ectodomain proteolysis.
Identifier: GO:0051045
Synonyms: down regulation of membrane protein ectodomain proteolysis; down-regulation of membrane protein ectodomain proteolysis; downregulation of membrane protein ectodomain proteolysis
Parent terms: is a negative regulation of protein catabolic process; is a negative regulation of proteolysis; is a regulation of membrane protein ectodomain proteolysis
Regulates: negatively regulates membrane protein ectodomain proteolysis
